PCGEM1 (PCGEM1 prostate-specific transcript)
Homo sapiens, LncTarD

Positively regulated targets (13):
- AR (androgen receptor): Prostate cancer, tumorigenesis(+);metabolic process(+); PMID 25512540
- BCL2L1 (BCL2 like 1): Epithelial ovarian cancer, tumorigenesis(+);cancer progression(+); PMID 29949791
- FBXW11 (F-box and WD repeat domain containing 11): Cervical cancer, ceRNA(miR-182), cell proliferation(+);cell migration(+);cell invasion(+);beta-catenin/TCF signaling pathway(+);NF-kB signaling pathway(+); PMID 31832017
- LGMN (legumain): Cervical cancer, ceRNA(miR-642a-5p), cell proliferation(+);cell migration(+);cell invasion(+); PMID 33121976
- miR-152-3p: Non-small cell lung cancer, sponge, cell proliferation(+);cell migration(+);cell invasion(+); PMID 34455968
- MMP2 (matrix metallopeptidase 2): Epithelial ovarian cancer, tumorigenesis(+);cancer progression(+); PMID 29949791
- MYC (MYC proto-oncogene, bHLH transcription factor): Prostate cancer, transcriptional regulation, cell growth(+);metabolic process(+); PMID 25512540
- P4HA2 (prolyl 4-hydroxylase subunit alpha 2): Gastric cancer, ceRNA(miR-129-5p), cell invasion(+);cell migration(+); PMID 32622013
- RHOA (ras homolog family member A): Epithelial ovarian cancer, tumorigenesis(+);cancer progression(+); PMID 29949791
- RPS6KB1 (ribosomal protein S6 kinase B1): Epithelial ovarian cancer, tumorigenesis(+);cancer progression(+); PMID 29949791
- SNAI1 (snail family transcriptional repressor 1): Gastric cancer, cell invasion(+);cell metastasis(+); PMID 30690667
- STAT3 (signal transducer and activator of transcription 3): Endometrial cancer, ceRNA(miR-129-5p), cell proliferation(+);cell invasion(+);cell migration(+);apoptosis process(-); PMID 30257404
- YAP1 (Yes1 associated transcriptional regulator): Epithelial ovarian cancer, tumorigenesis(+);cancer progression(+); PMID 29949791

Negatively regulated targets (2):
- MIR145 (microRNA 145): Prostate cancer, sponge, cell proliferation(+);apoptosis process(-);cell migration(+);cell invasion(+); PMID 25200485
- miR-770-5p: Osteoarthritis, sponge, cell proliferation(+);apoptosis process(-);cell autophagy(+); PMID 26340084

Targets reported both ways (1):
- MIR148A (microRNA 148a): Prostate cancer, apoptosis process(-); Oral squamous cell carcinoma, sponge, TGF-beta2/SMAD2 signaling pathway(+);cancer progression(+);cell proliferation(+);cell migration(+);cell invasion(+); PMID 29749452, 33085241
